GO term: cellularization cleavage furrow
Species: Gallus gallus
Database: Gene Ontology annotations
Description: A plasma membrane invagination at the site of separation of a multi-nucleate cell or syncytium into individual cells.
Identifier: GO:0110070
Parent terms: is a plasma membrane region
Aspect: cellular component
Evidence codes: IBA biological aspect of ancestor; IEA electronic annotation

Genes annotated directly (1):
- KLHDC8B (kelch domain containing 8B): is active in, IBA | located in, IEA
